Single cell expression cluster 15: Non-specific - Protein processing
Homo sapiens, Human Protein Atlas

Genes (232):
AAMP, ACOT2, ADSL, ANAPC16, APH1A, APOO, ARAF, ARL6IP1, ARL6IP4, ARPC4-TTLL3, ATF4, BCKDHA, BOD1, BTF3, C18orf32, CCDC59, CCNI, CDK5RAP3, CHMP3, CIRBP, CLNS1A, CNBP, COMMD6, CSNK2B, DDX19B,
DEFA5, DEFA6, DHPS, DNAJC25-GNG10, DNLZ, DYNLRB1, EEF1A1, EEF1B2, EEF1G, EEF2, EIF1, EIF2A, EIF2D, EIF2S3, EIF3CL, EIF3D, EIF3E, EIF3F, EIF3H, EIF3M, EIF4B, EIF4EBP3, EIF5AL1, ENSG00000173366, ENSG00000259784,
ENSG00000260342, ENSG00000267261, ENSG00000273155, ENSG00000286185, ENSG00000290318, ERGIC3, ERVK3-1, FAU, FPGS, GABARAP, GNG5, HAUS4, HNRNPA0, HNRNPA1, HNRNPA1L3, HOXA2, HOXA7, HSCB, IGBP1, IMPDH2, ITLN2, JMJD7-PLA2G4B, KHDRBS1, LETMD1, LOC128125816,
LOC728743, LSM8, MAF1, MARCKSL1, MED28, MICOS10, MRPL2, MRPL46, MRPL53, MRPL9, MTFP1, MUTYH, MVB12A, MZT2A, MZT2B, NACA, NBDY, NDUFA13, NDUFV2, NOA1, NOB1, NOL12, NOP53, NPM1, NSA2,
NUDT21, OOEP, OXA1L, POLR2J3, POU5F2, PPIA, PQBP1, PSMC1, PSME1, PTMA, RACK1, RBIS, RBM8A, RBMX, RIPK3, RNASEK-C17orf49, RPL10, RPL10A, RPL11, RPL12, RPL13, RPL13A, RPL14, RPL15, RPL17,
RPL18, RPL18A, RPL19, RPL21, RPL22, RPL23, RPL23A, RPL24, RPL26, RPL27, RPL27A, RPL28, RPL29, RPL3, RPL30, RPL31, RPL32, RPL34, RPL35, RPL35A, RPL36, RPL36A, RPL36AL, RPL37, RPL37A,
RPL38, RPL39, RPL4, RPL5, RPL6, RPL7, RPL7A, RPL8, RPL9, RPLP0, RPLP1, RPLP2, RPS10, RPS11, RPS12, RPS13, RPS14, RPS15, RPS15A, RPS16, RPS17, RPS18, RPS19, RPS2, RPS20,
RPS21, RPS23, RPS24, RPS25, RPS26, RPS27, RPS27A, RPS28, RPS29, RPS3, RPS3A, RPS4X, RPS4Y1, RPS5, RPS6, RPS7, RPS8, RPS9, RPSA, RPUSD4, RSL1D1, RSL24D1, RTRAF, SELENOH, SLC25A6,
SLC27A4, SLC71A1, SLC75A1, SNRPD2, SNRPD3, SPDYE2B, SRSF8, STEAP1B, SUMO2, SYCE1L, SYF2, TACO1, TAF1D, TIMM9, TMA7, TMEM18, TMEM276, TMSB10, TOMM20, TOMM7, TPT1, TRIR, TXNDC12, UBA52, UBXN1,
URM1, UXT, VMA22, ZFAND1, ZNF524, ZNG1C, ZNG1F
